Organism: Homo sapiens
Source: Harmonizome

ATF4, ATF6, IAPP (PMC2528859__F2; The UPR sensors PERK, IRE1A, and ATF6 control mRNA translation and transcriptional induction of UPR-regulated genes (Pathway Figure Optical Character Recognition, ))
FRS2, GAB1, GRB2 (PMC2666503__F1; F igure 1.– (Pathway Figure Optical Character Recognition, ))
BAX, CASP3, CASP8, CASP9 (PMC2080843__F5; Simulation of the Apoptosis pathway under FasL stimulation (black starred line), bacterial only (red circled line) and both (blue triangled line) (Pathway Figure Optical Character Recognition, ))
BDNF, EEF2, EIF4E, RHEB (PMC2647780__F1; Signaling Logic of Activity-Triggered Dendritic Protein Synthesis (Pathway Figure Optical Character Recognition, ))
BRAF, KRAS, MTOR (PMC3148026__F2; Pathway alterations involved in the development of low-grade serous carcinoma (Pathway Figure Optical Character Recognition, ))
ARC, BDNF, CDK5 (PMC3246665__F6; Diagram of signalling pathways indicating the possible mechanism by which sildenafil reverses the memory deficits in aged transgenic Tg2576 mice (Pathway Figure Optical Character Recognition, ))
CDH1, CXCL2, CXCL3, CXCL6, EGFR (PMC2937358__F1; ERAlpha-Negative and Triple Negative Breast Cancer: Molecular Features and Potential Therapeutic Approaches (Pathway Figure Optical Character Recognition, ))
BLM, F3, RAD51 (PMC2948292__F1; Potential roles of BLM and RECQ5 in sister chromatid exchange regulation (Pathway Figure Optical Character Recognition, ))
LIG1, LIG3, XPA, XPC (PMC3064843__F5; DNA Repair Deficiency and Neurological Disease (Pathway Figure Optical Character Recognition, ))
HMGB1, HMGB2, SHH (PMC3081368__F8; HMGB factors are required for posterior digit development through integrating signaling pathway activities (Pathway Figure Optical Character Recognition, ))
AHR, ARNT, GAL (PMC1065305__F1; Components of the AhR-mediated lacZ reporter assay (Pathway Figure Optical Character Recognition, ))
EGF, EGFR, PC (PMC3153880__F3; Schematic representation of the effect of conventional treatment (Conv) and novel treatment (TKIs) on tumor behavior through the EGF-EGFR pathway (Pathway Figure Optical Character Recognition, ))
BAX, MMP7, TEF (PMC3057579__F9; Hypothetical diaphragm of HS7 induced apoptosis and inhibition of Wnt/Beta-catenin signaling pathway in HT-29 colon cancer cells (Pathway Figure Optical Character Recognition, ))
SOX11, SOX12, SOX4, TEAD2 (PMC2892298__F8; Organogenesis relies on SoxC transcription factors for the survival of neural and mesenchymal progenitors (Pathway Figure Optical Character Recognition, ))
AR, BAG1, HSD11B1, PLAGL1, PTGS1, SVIL (PMC2737000__F6; Androgen receptor pathway (Pathway Figure Optical Character Recognition, ))
C3, C5, C7, C9, CD59 (PMC2724661__F1; Complement system in AD (Pathway Figure Optical Character Recognition, ))
ACBD3, NUMB, PRKAR1A, TSPO (PMC2873055__F9; ACBD3-mediated signaling pathway and cellular regulation (Pathway Figure Optical Character Recognition, ))
BAD, GAPDH, SET (PMC2722780__F8; Putative BK-BKAP interactions derived from the BK interactome in mouse cochlea (Pathway Figure Optical Character Recognition, ))
CD14, MYD88, TLR4, TNF (PMC2795398__F1; Endotoxin binds to CD14 and Toll-like receptor 4 (TLR4) on the surface of monocytes and endothelial cells (Pathway Figure Optical Character Recognition, ))
ALAD, HPR, NADK (PMC2857869__F4a; Metabolic Engineering for Production of Biorenewable Fuels and Chemicals: Contributions of Synthetic Biology (Pathway Figure Optical Character Recognition, ))
CCL5, CCR5, CXCR4, IGF1 (PMC2719559__F2; Paracrine and autocrine mechanisms of Akt-mediated tumor-stromal interactions (Pathway Figure Optical Character Recognition, ))
ACACA, ACSS2, ALDOC, EBP, FADS2, STARD4 (PMC2688381__F4; Azithromycin Treatment Alters Gene Expression in Inflammatory, Lipid Metabolism, and Cell Cycle Pathways in Well-Differentiated Human Airway Epithelia (Pathway Figure Optical Character Recognition, ))
BAX, BID, FADD (PMC3236573__F3; Ovarian cancer ascites-mediated protection from TRAIL-induced apoptosis (Pathway Figure Optical Character Recognition, ))
FOS, GDNF, GFRA1, MYCN, RET (PMC3146023__F3; Human spermatogonial stem cells: a possible origin for spermatocytic seminoma (Pathway Figure Optical Character Recognition, ))
AGT, MB, TG (PMC3045562__F1; Neural pathway for habituation in response to odors (Pathway Figure Optical Character Recognition, ))
CYP27A1, CYP7A1, CYP8B1 (PMC2836046__F7; Proposal of the regulatory loop of miR-24, miR-34a, and HNF4A in bile acid synthesis (Pathway Figure Optical Character Recognition, ))
BMP2, CDC42, ITPA, RAC1 (PMC2694580__F2; Biological actions of isoprenoids (Pathway Figure Optical Character Recognition, ))
BID, FADD, FAS (PMC2064670__F5; Model integrating calcium mobilization into the Fas signaling pathway (Pathway Figure Optical Character Recognition, ))
C2, C5, C6 (PMC1389768__F1; The Challenge of Characterizing Operations in the Mechanisms Underlying Behavior (Pathway Figure Optical Character Recognition, ))
ELF3, IGF1, MTOR, PLD1, RHEB (PMC2877703__F1; Anabolic and catabolic pathways regulating skeletal muscle mass (Pathway Figure Optical Character Recognition, ))

Collection: PFOCR Pathway Figure Associations 2023
